Organism: Rattus norvegicus
Source: Rat Genome Database Pathway Ontology annotations
Evidence codes: ISO sequence orthology

Genes annotated directly: ISO from SMPDB (30):
Atp1a2, Kcnip2, Slc6a3, Atp1a4, Pomc, Grin1, Grin3a, Cacna2d2, Scn10a, Slc6a2, Atp1b1, Atp1a1, Atp1b4, Cacnb1, Chrnb2, Cacna1a, Grin2a, Kcnd2, Atp1a3, Slc6a4, Chrna4, Oprm1, Drd1, Htr1a, Fxyd2,
Pcsk2, Scn1b, Atp1b3, Atp1b2, Adra1a

Pathway: levobupivacaine phgarmacodynamics pathway
The pathway of levobupivacaine-target interaction and of the biochemical or physiological responses to drug.  It is the S-enantiomer of bupivacaine compared to which, it has a longer duration of action and is associated with less vasodilation. Genetic variations can cause differences in the response of the organism to the drug.
Identifier: PW:0002442
Parent terms: is a levobupivacaine drug pathway
